Set: Mitochondrial complex I deficiency
Species: Homo sapiens
Database: Enrichr library Rare Diseases AutoRIF ARCHS4 Predictions
Set type: genes associated with a disease
Resource: https://amp.pharm.mssm.edu/geneshot/

Genes (200):
ANAPC11, ARL2, ATP5F1C, ATP5F1E, ATP5IF1, ATP5MC1, ATP5MC2, ATP5MF, ATP5MG, ATP5MJ, ATP5MK, ATP5PB, ATP5PD, ATP5PF, ATP5PO, ATP6V1F, AURKAIP1, BANF1, BLOC1S1, C19orf53, CENPW, CHCHD1, CHCHD2, CIAO2A, CIAO2B,
CISD1, COA3, COA6, COPS9, COX14, COX17, COX4I1, COX5A, COX5B, COX6A1, COX6B1, COX7A2, COX7B, COX7C, COX8A, COXFA4, CYC1, DAD1, DCXR, DDT, DMAC1, DNPH1, DPM3, DYNLL1, ECH1,
ECHS1, EDF1, EIF3K, ELOB, EMC6, FKBP2, GADD45GIP1, GAMT, GNG5, GOT1, GPX4, GTF3C6, HIGD2A, HINT1, HSD17B10, KRTCAP2, LAMTOR2, LAMTOR4, LSM3, LSM4, LSM7, MDH1, MDH2, MGST3, MICOS10,
MIF, MRPL11, MRPL13, MRPL14, MRPL20, MRPL21, MRPL22, MRPL27, MRPL34, MRPL36, MRPL40, MRPL41, MRPL51, MRPL52, MRPL53, MRPL54, MRPL55, MRPL57, MRPS15, MRPS24, MRPS7, MTLN, NDUFA1, NDUFA11, NDUFA12,
NDUFA13, NDUFA2, NDUFA6, NDUFA7, NDUFA8, NDUFAB1, NDUFB1, NDUFB10, NDUFB11, NDUFB2, NDUFB3, NDUFB4, NDUFB6, NDUFB8, NDUFB9, NDUFC1, NDUFC2, NDUFS5, NDUFS6, NDUFS8, NDUFV2, NHP2, NME1, NME2, NOP10,
PAM16, PARK7, PDCD5, PET100, PFDN2, PHB1, PHPT1, PIN4, POLR2F, POLR2I, POLR2J, POLR2L, POMP, POP7, PSMA2, PSMA7, PSMB1, PSMB3, PSMB6, PSMB7, PSMD8, RBX1, RNF181, ROMO1, RPL36,
RPL36AL, RPS15, SDHB, SEC61B, SELENOH, SELENOW, SEM1, SERF2, SF3B5, SIVA1, SLC25A11, SLC25A4, SLIRP, SNRNP25, SNRPC, SNRPD2, SNRPD3, SNRPF, SNRPG, SNU13, SOD1, SSBP1, STRA13, TIMM10, TIMM13,
TIMM17B, TIMM8B, TMA7, TMEM147, TMEM14B, TMEM14C, TMEM208, TMEM258, TOMM22, TOMM5, TOMM6, TOMM7, TRMT112, TXNDC17, UBL5, UQCC2, UQCC5, UQCR10, UQCR11, UQCRB, UQCRC1, UQCRFS1, UQCRH, UQCRQ, WDR83OS
